Organism: Homo sapiens
Source: miEAA, miRTarBase mature

microRNAs (20):
- hsa-miR-140-3p
- hsa-miR-181a-5p
- hsa-miR-181b-5p
- hsa-miR-181c-5p
- hsa-miR-181d-5p
- hsa-miR-193b-5p
- hsa-miR-197-3p
- hsa-miR-3170
- hsa-miR-3692-3p
- hsa-miR-4262
- hsa-miR-4492
- hsa-miR-4498
- hsa-miR-4716-5p
- hsa-miR-4743-5p
- hsa-miR-4781-3p
- hsa-miR-5001-5p
- hsa-miR-6832-5p
- hsa-miR-6855-5p
- hsa-miR-6890-5p
- hsa-miR-762

microRNA set: ATP8B1
